protein localization to mitochondrion
Rattus norvegicus, Gene Ontology annotations

A process in which a protein is transported to, or maintained in, a location within the mitochondrion.

Identifier: GO:0070585
Synonyms: protein localisation in mitochondrion; protein localization in mitochondrion
Parent terms: is a protein localization to organelle
Child terms with annotated genes: protein import into mitochondrial matrix (22); protein insertion into mitochondrial membrane (14); maintenance of protein location in mitochondrion (5); alpha helical protein insertion into mitochondrial outer membrane (3)
Aspect: biological process
Evidence codes: IBA biological aspect of ancestor; IDA direct assay; IEA electronic annotation; IEP expression pattern; IMP mutant phenotype; ISO sequence orthology; ISS sequence or structural similarity

Genes annotated directly (19):
- AABR07001519.1: involved in, IEA
- Aip (AHR interacting HSP90 co-chaperone): involved in, ISS; ISO
- Ap3b1 (adaptor related protein complex 3 subunit beta 1): acts upstream of or within, ISO
- Bag1 (BAG cochaperone 1): acts upstream of or within, ISO
- Chchd4 (coiled-coil-helix-coiled-coil-helix domain containing 4): acts upstream of or within, ISO
- Dnaja1 (DnaJ heat shock protein family (Hsp40) member A1): involved in, ISS; IBA; IEA; ISO
- Dnm1l (dynamin 1-like): acts upstream of or within, ISO | involved in, ISO
- Fbxo7 (F-box protein 7): involved in, ISS; IEA; ISO
- Immp2l (inner mitochondrial membrane peptidase subunit 2): acts upstream of or within, ISO | involved in, IEA
- Mapk9 (mitogen-activated protein kinase 9): involved in, IEP PMID:15504737
- Mff (mitochondrial fission factor): involved in, ISS; IBA; ISO
- Mtch2 (mitochondrial carrier 2): acts upstream of or within, ISO | involved in, IEA
- Pmpcb (peptidase, mitochondrial processing subunit beta): involved in, IDA PMID:12433926; IBA
- Ppp2r2b (protein phosphatase 2, regulatory subunit B, beta): involved in, IMP PMID:12716901
- Prkn (parkin RBR E3 ubiquitin protein ligase): involved in, IDA PMID:20457763; ISS; IEA; ISO
- Rala (RAS like proto-oncogene A): involved in, ISS; IEA; ISO
- Rnf186 (ring finger protein 186): involved in, IBA; IEA; ISO
- Timm8a1 (translocase of inner mitochondrial membrane 8A1): involved in, IDA PMID:12745081
- Ywhaz (tyrosine 3-monooxygenase/tryptophan 5-monooxygenase activation protein, zeta): involved in, IDA PMID:7822263

Genes annotated directly: involved in, ISO (10):
Mgarp, Trabd, Ddit3, Akt1, Bcap31, Pin1, Tomm40, Eif2ak1, Hk2, Hk1

Genes annotated directly: involved in, IBA (4):
- Tomm34 (translocase of outer mitochondrial membrane 34)
- Immp1l (inner mitochondrial membrane peptidase subunit 1)
- Pmpca (peptidase, mitochondrial processing subunit alpha)
- Uqcrc1 (ubiquinol-cytochrome c reductase core protein 1)

Genes annotated directly: involved in, IEA; ISO (7):
Fkbp8 Isg15 Marchf5 Mavs Pink1 Sarm1 Tspo

Further genes annotated to more specific terms (29):
- Oxa1l (OXA1L mitochondrial inner membrane insertase)
- Tomm20 (translocase of outer mitochondrial membrane 20)
- Grpel2 (GrpE-like 2, mitochondrial)
- Maip1 (matrix AAA peptidase interacting protein 1)
- Moap1 (modulator of apoptosis 1)
- Timm23 (translocase of inner mitochondrial membrane 23)
- Tomm7 (translocase of outer mitochondrial membrane 7)
- Timm50 (translocase of inner mitochondrial membrane 50)
- Hsp90aa1 (heat shock protein 90 alpha family class A member 1)
- Tomm70 (translocase of outer mitochondrial membrane 70)
- Timm17a (translocase of inner mitochondrial membrane 17A)
- Grpel1 (GrpE-like 1, mitochondrial)
- Samm50 (SAMM50 sorting and assembly machinery component)
- Mtch1 (mitochondrial carrier 1)
- Cox18 (cytochrome c oxidase assembly factor COX18)
- Tomm22 (translocase of outer mitochondrial membrane 22)
- Dnlz (DNL-type zinc finger)
- Tomm20l (translocase of outer mitochondrial membrane 20 like)
- Romo1 (reactive oxygen species modulator 1)
- Tomm40l (translocase of outer mitochondrial membrane 40 like)
- Bid (BH3 interacting domain death agonist)
- Pam16 (presequence translocase associated motor 16)
- Timm17b (translocase of inner mitochondrial membrane 17b)
- Hspa4 (heat shock protein family A (Hsp70) member 4)
- Timm21 (translocase of inner mitochondrial membrane 21)
- Bax (BCL2 associated X, apoptosis regulator)
- Timm44 (translocase of inner mitochondrial membrane 44)
- Tmem126a (transmembrane protein 126A)
- Mtx1 (Metaxin 1)
